GO0031464 cul4a ring ubiquitin ligase complex
Mus musculus, miEAA, miRWalk GO mature

microRNAs (1):
mmu-miR-34b-5p
